Organism: Pseudomonas aeruginosa PAO1
Source: Gene Ontology annotations
Aspect: molecular function
Evidence codes: IBA biological aspect of ancestor

Genes annotated directly (1):
- mutY (A/G-specific adenine glycosylase): enables, IBA

GO term: oxidized purine DNA binding
Binding to a DNA region containing an oxidized purine residue.
Identifier: GO:0032357
Synonyms: oxidised purine DNA binding; oxidized purine base DNA binding; oxidized purine nucleobase DNA binding
Parent terms: is a oxidized DNA binding
